Organism: Rattus norvegicus
Source: miEAA, GO Annotations indirect mature

microRNAs (12):
- rno-miR-20a-5p
- rno-miR-26a-5p
- rno-miR-216a-5p
- rno-miR-21-5p
- rno-miR-351-5p
- rno-miR-34a-3p
- rno-miR-212-3p
- rno-miR-132-3p
- rno-miR-21-3p
- rno-miR-26b-5p
- rno-miR-144-3p
- rno-miR-17-5p

microRNA set: platelet-derived growth factor receptor signaling pathway (GO:0048008)
